# organelle inner membrane

Organism: Escherichia coli K-12
Source: Gene Ontology annotations
Aspect: cellular component
Evidence codes: IEA electronic annotation

The inner, i.e. lumen-facing, lipid bilayer of an organelle envelope; usually highly selective to most ions and metabolites.

Genes annotated directly (1):
- nagE (N-acetylglucosamine-specific PTS enzyme IIABC component): located in, IEA

Identifier: GO:0019866
Parent terms: is a organelle membrane; part of organelle envelope
